# ATF5 (activating transcription factor 5)

Organism: Homo sapiens
Source: TFLink, small- and large-scale evidence

Targets (401):
RGS20, SFPQ, TMEM14B, HNRNPA2B1, PPFIBP2, SMAGP, MPPE1, ZBED8L, NDUFS4, NFKB1, SINHCAF, RPL32, ABHD17C, DNAAF10, EPCAM, TNPO1, LSM5, MEF2C, PIH1D2, DNAJB12, ACAP2, SBF2, RINT1, CHD2, ARL14EP,
NUTM1, AKAP3, NDUFV2, TCP11L2, MDM2, SPRY1, CCDC117, APOH, METTL21A, MYH9, ZSWIM8, EFCAB14, LCOR, BZW2, TECPR2, CCND3, PCDH12, MTHFS, NOP10, R3HDM1, TTC9C, FAM47E, HSPD1, UBLCP1, GEMIN2,
CEP120, DNAJA1, NKAPD1, SYS1-DBNDD2, TADA3, RPS15A, CCDC28A-AS1, KBTBD2, SETD5, HERC4, MYO1A, XPNPEP3, NCEH1, ID1, PPP6R1, GET1, PCNX4, NT5C3A, SELENOW, ATP13A3, MRPS27, PPP2R2A, HIF1AN, HSPE1-MOB4, RPL23,
GRK6, CDH17, CENATAC, POC1B, POLQ, MIGA1, SLC3A2, RPS12, TCP1, CYP2B6, AKAP9, VWA8, H2AC7, RHOT1, SLC41A2, ADD3, NEMP1, ERCC1, NDUFB1, NHP2, ZFC3H1, PAIP1, TGFBR2, SARNP, XPR1,
PARK7, ANKRD17, MORF4L2, ST7, USP32, ACTR3, NAV3, GULP1, ATP6V1D, CACYBP, MACC1, HSP90AA1, UBE2B, AHR, HNRNPUL2-BSCL2, RTN4, CMTM7, CCDC28A, PNRC2, HNRNPUL2, ZNF473, H2BC15, TACO1, CLNK, RPS24,
DNAI4, BCL2, SEL1L, ESYT1, CCT5, ZBTB37, ST7L, WDR75, MYL12B, DYM, SNX8, FHDC1, BCL2L15, SYS1, CNPY4, ANG, TMEM209, PAPOLA, TAF12, FAM169A, H2BC26, FNDC3B, PRORP, PTCD3, ZBED5,
LRIG3, ALDOA, MORC4, C5orf52, NSRP1, C1orf174, TRIM5, PWWP3A, SLC7A6, MCU, CLDN12, PDSS1, ZNF12, EPS15, MRPL48, MICU1, SCP2, TANK, CEP350, TMEM94, RPL21, H2BC5, NDUFA9, NEDD4, LIMA1,
RPL7L1, CASD1, SPATS2L, NMT1, VRK2, CREB1, EGR1, CDKL3, SAV1, TMEM183A, AK2, EIF3B, KDSR, PDIA4, CINP, RPS27A, NEMF, GMEB1, TIMELESS, RAD1, CDKN1B, FAM13A, KDM3A, ATP10B, CYP51A1,
UQCRH, KLRK1, PRKCI, AP3S2, SWAP70, HSPH1, SBNO1, TRA2B, ZNF638, CRYBG1, METTL5, ST13, ITK, PRR5L, CLHC1, AHSA1, NGRN, ARPC4-TTLL3, USP54, NUDCD3, HAVCR2, DYNC1I2, TMEM167A, TTLL13, MAN2C1,
MED16, MYBPC1, PRKCSH, TM4SF4, EIF4A2, H3C1, CPSF2, UBB, BTAF1, ALDH3A2, SUPT7L, PLEKHA1, MVB12A, HS2ST1, USF1, FEZ2, IGFL4, PRRC1, GCNT3, MARF1, PPP1CB, TXNRD1, GARNL3, SLC4A1AP, UGP2,
STAMBP, MRM3, COMMD4, SMARCAD1, BOD1, ANXA2R, NUP153, IL20RA, NUCKS1, MAML3, MRPL15, TMED10, PAQR3, DISC1, SRBD1, COQ2, STRIP1, DPY30, NLN, SMG8, EXD1, SERPINB5, ZZZ3, MEIS2, TAF6,
MALSU1, RAD54B, SUGT1, CDK17, NSA2, VRK3, NUP93, MED7, AGR2, RNF111, SLC17A5, THAP2, YWHAZ, GPNMB, LANCL2, BCAP29, SSBP1, H4C1, OGDH, RBIS, TTC17, HOXA9, H2AC25, ABHD16A, EIF2S1,
SPINK5, ACYP2, NUP155, WIPF2, ITGB5, TSPAN12, LEKR1, PRDM1, MYOF, ATG101, ITFG1, EGF, DCAKD, HOXB6, H2AC11, PNLIPRP1, ANAPC7, TGIF1, DDX21, PHKB, SH2D1A, SRI, RABGAP1L, CENPA, CARF,
PAPSS2, BST2, CLASP1, RSL24D1, NUDT4, CHP1, TRIM41, MRPL51, COQ5, MAP3K1, GOSR1, LNPEP, ANKRD11, SLC12A2, PRMT9, ECPAS, SCUBE2, TMEM260, MRPL20, NUDT4B, RPL37, LRRC66, THUMPD3, MTERF1, LRRC41,
PLS1, CCNA2, LSM8, SP110, AZIN1, EHF, FBXO38, MFAP1, FAM3D, C4orf36, NFS1, SLF1, PGCKA1, RANGAP1, STAT1, SMIM10L1, APTX, ARPC4, CSGALNACT1, USP8, USP53, SRSF11, ATPSCKMT, DMXL2, TACC2,
BLOC1S6, H2BC4, BTF3, ZRANB3, VIPAS39, NCAPD2, LSG1, RPA3, H2BC14, ZNF484, CD24, YJU2, RNASE4, PJA2, PPP4R3B, ZNF217, ODAD3, RCAN1, RBM23, MRPL18, ARID1A, ILF2, MUC13, NDE1, EXOSC7,
HSPE1
